Organism: Mus musculus
Source: DIANA-TarBase v9

Targets supported by HITS-CLIP (2):
Pank3 Pbrm1

microRNA: mmu-miR-7652-3p
